Organism: Homo sapiens
Source: Harmonizome dataset GO Molecular Function Annotations 2015
Set type: molecular function

Genes (7):
- STX1A (syntaxin 1A)
- SAE1 (SUMO1 activating enzyme subunit 1)
- MYO9B (myosin IXB)
- PLA2G6 (phospholipase A2 group VI)
- PRNP (prion protein (Kanno blood group))
- DDX39B (DExD-box helicase 39B)
- DNAJC5 (DnaJ heat shock protein family (Hsp40) member C5)

Gene list: atp-dependent protein binding
Interacting selectively and non-covalently with any protein or protein complex (a complex of two or more proteins that may include other nonprotein molecules) using energy from the hydrolysis of ATP. (Gene Ontology, GO_0043008)
Link: http://amigo.geneontology.org/amigo/term/GO:0043008
